STK215777
Homo sapiens, DSigDB

Evidence: ChEMBL activity

Targets (1):
- CHRM5 (cholinergic receptor muscarinic 5)
